# histamine transmembrane transporter activity

Organism: Drosophila melanogaster
Source: Gene Ontology annotations
Aspect: molecular function
Evidence codes: IDA direct assay; NAS non-traceable author statement

Enables the transfer of histamine from one side of a membrane to the other.

Genes annotated directly (2):
- HisT (Histamine transporter): enables, IDA (part of histamine uptake; has input histaminium; occurs in plasma membrane; occurs in FBbt:00100513) PMID:36288320
- lovit (loss of visual transmission): enables, NAS PMID:31042461

Identifier: GO:0160173
Parent terms: is a azole transmembrane transporter activity
